Organism: Xenopus tropicalis
Source: Gene Ontology annotations
Aspect: biological process
Evidence codes: IEA electronic annotation; ISS sequence or structural similarity

Genes annotated directly (2):
- rbm24 (RNA binding motif protein 24): acts upstream of or within, ISS
- tent4b (terminal nucleotidyltransferase 4B): acts upstream of or within, IEA

GO term: positive regulation of 3'-UTR-mediated mRNA stabilization
Any process that activates or increases the frequency, rate or extent of 3'-UTR-mediated mRNA stabilization.
Identifier: GO:1905870
Synonyms: positive regulation of 3'-untranslated region-mediated mRNA stabilization; up regulation of 3'-untranslated region-mediated mRNA stabilization; up regulation of 3'-UTR-mediated mRNA stabilization; up-regulation of 3'-untranslated region-mediated mRNA stabilization; up-regulation of 3'-UTR-mediated mRNA stabilization; upregulation of 3'-untranslated region-mediated mRNA stabilization
Parent terms: is a positive regulation of gene expression; is a regulation of 3'-UTR-mediated mRNA stabilization
Regulates: positively regulates 3'-UTR-mediated mRNA stabilization
